Organism: Caenorhabditis elegans
Source: WormEnrichr library Phenotypes WormBase 2018
Set type: genes associated with a phenotype

Genes (22):
hsf-1 egl-15 eff-1 dpy-30 rars-1 flr-4 dec-11 dec-2 sos-1 ima-3 dec-12 dpy-22 hut-1 age-1 itr-1 lin-26 let-23 pry-1 unc-26 flr-1 soc-1 lin-35

Set: scrawny WBPhenotype:0000314
